# oxidation-dependent protein catabolic process

Organism: Sus scrofa
Source: Gene Ontology annotations
Aspect: biological process
Evidence codes: IEA electronic annotation

The chemical reactions and pathways resulting in the breakdown of a protein or peptide by hydrolysis of its peptide bonds, initiated by the oxidation of one or more amino acid residues in the protein.

Genes annotated directly (1):
- LONP1 (lon peptidase 1, mitochondrial): involved in, IEA

Identifier: GO:0070407
Synonyms: oxidation-dependent protein breakdown; oxidation-dependent protein catabolism; oxidation-dependent protein degradation; oxidation-dependent proteolysis; oxidized protein catabolic process
Parent terms: is a modification-dependent protein catabolic process
